# Tonsil-L2-Early MBC

Organism: Homo sapiens
Source: Enrichr library Azimuth 2023
Set type: marker genes of a cell type
Resource: https://azimuth.hubmapconsortium.org/

Genes (9):
BANK1 CD1C CD52 CR2 HLA-DPB1 HTR3A IGHM NEIL1 SMIM14
